# histone H4-K16 deacetylation (GO:1990678)

Organism: Homo sapiens
Source: miEAA, GO Annotations indirect mature

microRNAs (3):
- hsa-miR-342-3p
- hsa-miR-8485
- hsa-miR-29a-5p
